# Atypical Rett syndrome

Organism: Homo sapiens
Source: Enrichr library Rare Diseases GeneRIF Gene Lists
Set type: genes associated with a disease
Resource: https://www.ncbi.nlm.nih.gov/gene/about-generif

Genes (14):
NTNG1, FOXG1, CDKL3, SCARB1, ANKRD31, NFE2L2, CDKL4, CHRNA5, MEF2C, UBE3A, MECP2, TCF4, SHANK3, CDKL5
